# Sarcoma

Organism: Homo sapiens
Source: Enrichr library DisGeNET
Set type: genes associated with a disease
Resource: https://www.disgenet.org

Genes (657):
SLC25A16, G3BP1, KDR, MME, CCAR2, PGF, MIR182, ZNF331, PSMD4, MUC4, DAP, EZR, FOXL1, CD109, AURKB, LINC02210-CRHR1, GPC3, FRZB, IL2, PTGS2, XPO1, CD19, CASP8, IRX2, SERPINE1,
IGF2, RUSC2, CCND3, MYCN, IGF1R, MCAM, RET, MKI67, EPHB4, LAMTOR2, RITA1, ABCC1, CHEK2, SDC2, MIR34B, SAI1, DUX4, MMP8, VPS72, SERPINA5, PRB2, PRIMA1, STMN1, MMP11, S100A9,
BCOR, SUB1, GLI1, WWTR1, SMURF2, IGFBP3, PIK3CD, ANGPT2, MYOG, ARR3, EMILIN1, SDHB, NOS2, SMUG1, CRK, NCAM1, IL2RG, CLU, SFRP4, PLPP2, HAUS8, CD28, ACTG2, WEE1, PPARG,
MTG1, APAF1, IL10, GDNF, CDK4, MAML3, COX4I1, RECQL4, FAP, BMS1, MRC1, CAV1, SH2B1, RIMS2, GDE1, GGH, FLT4, KLF3, PTEN, SLCO6A1, CNMD, ETS1, HRAS, RAF1, PRKDC,
ANXA2, GPC5, EPHB2, MAP3K8, OS4, NQO1, CHSY1, CDKN1A, BCL10, NRAS, POU4F1, ING2, KLRC4-KLRK1, CXCR2, PCNA, CTNNB1, GDF5, MST1, FGFR4, NFE2L2, CALM1, RARA, BMP2, TICAM2, HSPB1,
LYVE1, CASR, CIC, BRCA1, COL9A3, TM7SF2, HDGF, ABL2, CDKN1C, BMPR1B, ROR1, MMP1, CXADRP1, PDGFB, IL6, IRS2, SP3, ID2, FUS, NGFR, KCMF1, OBP2A, PDPN, NANS, MIR145,
AMFR, FGF2, TYR, CSF2, IGHV1-12, MIR222, PLD2, CDK2AP2, CD82, KLF4, EWSR1, ABCC3, LGR5, ETV1, MPIG6B, MIR206, C3CER1, RBL2, FGFR3, MDM2, MAPK1, CPE, AHR, LMNA, CFLAR,
HIF3A, NR1H2, STOM, LAG3, DMD, MBD2, PPP2R5E, MDM4, TCL1B, VEGFC, PLK1, AMER1, HTC2, ENPP2, STK3, ING1, TFE3, PLIN1, TOP2A, FES, SCYL1, PINK1, ESPL1, AADAC, THBS2,
SQSTM1, MAP2K1, SOX2, KAT6A, DES, FLT1, CREB3L2, EZH2, TERT, RAC1, TBC1D9, GLO1, KRT7, WRN, CREB1, ATF1, MMP3, ITGAM, RBP1, DICER1, CDKN3, RBM45, APOA2, TIPARP, TAF15,
SIRT2, FSD1, RBPJ, CUX1, SMAD2, GADD45A, SGSM3, CHGB, NUTM2A, SDHC, CD34, PLOD2, RAB8A, POU5F1, SIRT1, TSG101, MET, MIR210, MYOD1, TTL, PAX5, PLAUR, CX3CL1, PTPRG, SMAD4,
CYFIP2, MSH2, FBXW4, XPA, COMP, SLC12A9, FOS, BCL2, MIR127, ETV4, NF1, DCLRE1C, TSPAN31, LIN28B, PLIN2, NME1, CDK2, COL1A1, LIN28A, PDCD1, HPSE, TNF, ADGRG2, NTRK1, CCL2,
CDK8, MOS, HIC1, BUB3, DPP4, IFNA13, DUSP12, NFKBIA, IDH2, TP63, SP1, MTHFR, SPP1, MIR7-3HG, LATS2, ABHD6, SFRP1, PDGFRB, NAPSA, NR1I2, JUN, BRINP1, HSP90AA1, LOX, COL9A1,
PARP1, SPG7, FGF1, YWHAE, F11R, SPRR3, EIF2AK4, PDGFRA, RNASE3, CDKN2A, CHN1, VIPR1, PAK1, NPM1, GHRHR, NPY1R, SCN8A, RPE65, CTSK, DHFR, TLE1, TNFSF10, SRC, MAD2L1, RPP14,
IKZF3, FZD3, LEPQTL1, IFNB1, SSX1, CADM1, USP18, LINC01194, PRP4K, ERCC2, PLAGL1, VPS51, KLRK1, CAMTA1, TSC2, SALL2, MSH3, ERBB2, ATN1, JAZF1, CTAG1A, RAD51, MLANA, ERG, ABCB1,
PSD4, ANO1, IGFBP7, E2F1, CDKN1B, CASP3, MST1R, HEY1, TP53, MTTP, REG1A, ZNRD2, MAPK14, TDRKH, ATF2, PIK3CG, NEK1, FLII, NFKB1, CEL, BRAF, EGLN1, BMAL1, BUB1, ALDH1A1,
IFNG, TMED7, MLH1, ASNS, ETV6, CD44, IGF2BP1, AMHR2, MIB1, KRAS, MIR485, BCL2L11, MMP2, TGFA, LCK, FOXM1, UVRAG, LATS1, TSC1, PTK2B, CSF1, NMB, ATM, NAPRT, TIA1,
TNFRSF11A, MIR483, PLAU, NOS1, IRF8, KCNJ4, SMARCA4, CD40, EPAS1, TRIM13, MYC, ZWINT, ATXN2, SYT1, AKT1, APC, MIRLET7C, CIB2, SSAV1, CASP9, PIWIL1, SART3, MIR370, MEF2A, THBS1,
ZEB1, IFNAR2, MAPT, ZNF395, NR4A3, PTPA, MGMT, PLK2, CRHR1, RACK1, TNFRSF10B, XRCC2, FOXP1, SLAMF1, ZHX2, CD24, PIK3CA, RAP2A, DCTN6, HSP90B1, P2RX6, MTA2, ATF6, NKD2, TSPAN1,
PLG, IL23A, KIF22, GSTP1, AR, EIF2AK3, ABCC2, FLI1, CDH11, PTK2, TEK, CKAP4, SMARCB1, CDC25A, SESN2, CCK, AXIN1, IGFBP2, ANXA5, GABPA, CD248, IFI27, WNT1, TLN1, GSTK1,
NFATC1, TFAP2A, HDAC4, ROR2, RAG2, PRUNE1, SEMA6A, BMI1, PVR, SOX9, SRSF1, IL5, PSMD9, WT1, ERCC5, MAGEC2, CALM3, PMS2, PATZ1, ALK, FAU, S100A4, PAX8, HPSE2, SERPINB9,
PRAME, MAP2K7, CXADR, CA9, CD38, CD274, AFAP1L1, TGFBR3, TLR1, TOP1, RASSF1, EGF, PART1, F9, CTNNBL1, MYCL, RB1, PDX1, VGLL3, SLC27A5, CCNE1, IGF1, SIRT7, SS18, BMP7,
TLR2, ETV5, NKX2-2, SYN1, MIR375, RPS6, TMED7-TICAM2, ILK, MTOR, FSHR, ENG, CUL4A, SSX2B, IL15, SOD2, CREB3L1, CD99, BIRC5, CCNB3, KITLG, FBXW11, CHAMP1, CAMP, IL32, UQCRH,
IFNA1, PDGFA, ERCC1, EML4, DYNLL1, PAX3, OGA, TPM4, PIWIL2, SNAI1, CMAS, RICTOR, ELAVL1, PHF1, MELK, CDKN2B, CCND1, HIRA, SSX2, ATRX, COL11A2, TRIO, HIF1A, SDHA, FEV,
STAT1, PRF1, KIT, YAP1, SIRT1-AS, MKS1, NR1I3, STK4, ESR1, MUC6, ACKR3, VEGFA, CD6, FGFRL1, NCOA1, CLIC1, CDKN2D, IL4, CTAG1B, TYMS, ABL1, PTTG1IP, BANF1, ANGPT1, MTAP,
DDIT3, PAX7, PRKAR1A, ME1, FGFR1, MAPK8IP2, SKI, AHRR, ACAN, CYP3A4, CCN3, FOXO4, CALB2, HMGA2, MOV10L1, CSPG4, CXCR4, COL9A2, PRDM10, PARP9, HGF, FSD1L, MDK, ADARB1, EGFR,
FN1, CMD1B, MITF, BSG, CSF1R, VIM, CALM2, CIB1, MMP9, MAPK3, LEP, ARSF, ISYNA1, LPAR5, RND3, MCL1, SEMG1, PCLAF, PSC, MYOCD, NCOA2, SF3B6, TAF12, EXTL3, AURKA,
FOXO1, MIR221, TBX5, ASPSCR1, PIK3CB, NES, DHH
